# Prdm9

Organism: Mus musculus
Source: miEAA, TransmiR Transcription factors precursor

microRNAs (23):
mmu-let-7f-2 mmu-mir-181c mmu-mir-34a mmu-mir-126a mmu-mir-181d mmu-mir-7064 mmu-mir-26b mmu-mir-132 mmu-mir-5621 mmu-mir-98 mmu-mir-6912 mmu-mir-3071 mmu-mir-101c mmu-mir-7083 mmu-mir-12190 mmu-mir-212 mmu-mir-3066 mmu-mir-6546 mmu-mir-6921 mmu-mir-6922 mmu-mir-6236 mmu-mir-6925 mmu-mir-3113
